Organism: Macaca mulatta
Source: Gene Ontology annotations
Aspect: biological process
Evidence codes: IBA biological aspect of ancestor; IEA electronic annotation; ISS sequence or structural similarity

Genes annotated directly (3):
- ESR1 (estrogen receptor 1): involved in, ISS
- F2R (coagulation factor II thrombin receptor): involved in, IBA; IEA; ISS
- OPRM1 (opioid receptor mu 1): involved in, ISS

Genes annotated directly: involved in, IEA (65):
- A0A1I7Q488
- ADGRG2 (adhesion G protein-coupled receptor G2)
- AGTR1 (angiotensin II receptor type 1)
- ANO1 (anoctamin 1)
- AVPR1B (arginine vasopressin receptor 1B)
- CASR (calcium sensing receptor)
- CCR3 (C-C motif chemokine receptor 3)
- CX3CR1 (C-X3-C motif chemokine receptor 1)
- CXCR2 (C-X-C motif chemokine receptor 2)
- DGKA (diacylglycerol kinase alpha)
- DGKB (diacylglycerol kinase beta)
- DGKD (diacylglycerol kinase delta)
- DGKE (diacylglycerol kinase epsilon)
- DGKG (diacylglycerol kinase gamma)
- DGKH (diacylglycerol kinase eta)
- DGKI (diacylglycerol kinase iota)
- DGKK (diacylglycerol kinase kappa)
- DGKQ (diacylglycerol kinase theta)
- DGKZ (diacylglycerol kinase zeta)
- FFAR1 (free fatty acid receptor 1)
- FFAR2 (free fatty acid receptor 2)
- FFAR4 (free fatty acid receptor 4)
- GALR2 (galanin receptor 2)
- GNA11 (G protein subunit alpha 11)
- GNA14 (G protein subunit alpha 14)
- GNA15 (G protein subunit alpha 15)
- GNAQ (G protein subunit alpha q)
- GNG13 (G protein subunit gamma 13)
- GPR143 (G protein-coupled receptor 143)
- GPR157 (G protein-coupled receptor 157)
- GPR4 (G protein-coupled receptor 4)
- GPR55 (G protein-coupled receptor 55)
- GPR68 (G protein-coupled receptor 68)
- GRID1 (glutamate ionotropic receptor delta type subunit 1)
- GRM1 (glutamate metabotropic receptor 1)
- GRPR (gastrin releasing peptide receptor)
- HCRTR1 (hypocretin receptor 1)
- HTR2A (5-hydroxytryptamine receptor 2A)
- HTR2C (5-hydroxytryptamine receptor 2C)
- KISS1R (KISS1 receptor)
- MCHR1 (melanin concentrating hormone receptor 1)
- MCHR2 (melanin concentrating hormone receptor 2)
- MRGPRD (MAS related GPR family member D)
- MRGPRX1 (MAS-related GPR, member X1)
- MRGPRX3 (MAS-related GPR, member X3)
- MRGPRX4 (MAS-related GPR, member X4)
- NPS (neuropeptide S)
- NPSR1 (neuropeptide S receptor 1)
- OPN4 (opsin 4)
- OPRL1 (opioid related nociceptin receptor 1)
- ORAI1 (ORAI calcium release-activated calcium modulator 1)
- OXGR1 (oxoglutarate receptor 1)
- P2RY2 (purinergic receptor P2Y2)
- PLCB1 (phospholipase C beta 1)
- PLCB2 (phospholipase C beta 2)
- PLCB3 (phospholipase C beta 3)
- PLCD1 (phospholipase C delta 1)
- PLCE1 (phospholipase C epsilon 1)
- PLCH2 (phospholipase C eta 2)
- PRKCG (protein kinase C gamma)
- PTAFR (platelet activating factor receptor)
- RASGRP4 (RAS guanyl releasing protein 4)
- SELE (selectin E)
- VEGFA (vascular endothelial growth factor A)
- WNT5A (Wnt family member 5A)

Genes annotated directly: involved in, IBA (17):
PTGER3, C3AR1, TRHR, ITPR2, A0A1D5RJZ6, FPR2, ADRA1D, C5AR2, GPR33, PRKD3, CMKLR1, PRKD1, C5AR1, FPR3, GPR139, FPR1, PRKD2

Genes annotated directly: involved in, IBA; IEA (9):
- ADRA1B (adrenoceptor alpha 1B)
- TGM2 (transglutaminase 2)
- CCKBR (cholecystokinin B receptor)
- P2RY1 (purinergic receptor P2Y1)
- ADRA1A (adrenoceptor alpha 1A)
- ITPR1 (inositol 1,4,5-trisphosphate receptor type 1)
- NMUR2 (neuromedin U receptor 2)
- LHCGR (luteinizing hormone/choriogonadotropin receptor)
- NMUR1 (neuromedin U receptor 1)

Genes annotated directly: involved in, IEA; ISS (4):
ADGRG1, MRGPRX2, OXTR, TAAR1

Further genes annotated to more specific terms (12):
- ADRA2A (adrenoceptor alpha 2A)
- ACTN2 (actinin alpha 2)
- HTR1B (5-hydroxytryptamine receptor 1B)
- GRM5 (glutamate metabotropic receptor 5)
- TACR1 (tachykinin receptor 1)
- DRD5 (dopamine receptor D5)
- PRKCB (protein kinase C beta)
- HTR2B (5-hydroxytryptamine receptor 2B)
- DRD1 (dopamine receptor D1)
- MAS1 (MAS1 proto-oncogene, G protein-coupled receptor)
- DRD4 (dopamine receptor D4)
- TACR3 (tachykinin receptor 3)

GO term: phospholipase C-activating G protein-coupled receptor signaling pathway
A G protein-coupled receptor signaling pathway in which the signal is transmitted via the activation of phospholipase C (PLC) and a subsequent increase in the intracellular concentration of inositol trisphosphate (IP3) and diacylglycerol (DAG). IP3 regulates the opening of calcium channels in intracellular calcium store, leading to the release of calcium into the cytosol. Calcium and DAG activate protein kinase C (PKC), which in turn activates downstream effectors.
Identifier: GO:0007200
Synonyms: G protein signaling, coupled to IP3 second messenger (phospholipase C activating); G protein signalling, coupled to IP3 second messenger (phospholipase C activating); G-protein coupled receptor signaling pathway coupled to IP3 second messenger; G-protein signaling, coupled to IP3 second messenger (phospholipase C activating); G-protein signalling, coupled to IP3 second messenger (phospholipase C activating); phospholipase C-activating G-protein coupled receptor signaling pathway
Parent terms: is a G protein-coupled receptor signaling pathway
Child terms with annotated genes: phospholipase C-activating G protein-coupled glutamate receptor signaling pathway (2); phospholipase C-activating G protein-coupled acetylcholine receptor signaling pathway (4); phospholipase C-activating serotonin receptor signaling pathway (6); phospholipase C-activating tachykinin receptor signaling pathway (3); phospholipase C-activating dopamine receptor signaling pathway (6); phospholipase C-activating adrenergic receptor signaling pathway (1); phospholipase C-activating angiotensin-activated signaling pathway (3)
